zinc ion import across plasma membrane
Arabidopsis thaliana, Gene Ontology annotations

The directed movement of zinc(2+) ions from outside of a cell, across the plasma membrane and into the cytosol.

Identifier: GO:0071578
Synonyms: zinc II ion plasma membrane import; zinc II ion transmembrane import; zinc import; zinc ion import into cell; zinc uptake
Parent terms: is a zinc ion transmembrane transport; is a inorganic cation import across plasma membrane
Aspect: biological process
Evidence codes: IBA biological aspect of ancestor; IGI genetic interaction

Genes annotated directly (3):
- ZIP11 (zinc transporter 11 precursor): involved in, IBA
- AT2G04620 (zinc transporter-like protein): acts upstream of or within, IGI with AT3G12100, SGD:S000002613 PMID:25732056
- ZIP2 (ZRT/IRT-like protein 2): involved in, IBA
